Transcription factor: ZNF343 (zinc finger protein 343)
Species: Homo sapiens
Database: ChEA3 tissue library, muscle
Content: genes co-expressed with the factor in samples of this tissue

Co-expressed genes (300):
ANKRD27, WDR70, RP11-611O2.3, SLC22A4, RNF135, SNX29P1, EXOSC3, RP11-152F13.10, EXOSC3P1, KB-67B5.12, RP11-447L10.1, MDFIC, COX20P1, VDAC1P4, RSL24D1P1, AC067945.3, EMG1, RP11-686D22.7, TPM3P7, SLC2A3P4, GALK2, PGAM4, HTATSF1P2, RP11-872D17.8, RP11-51L5.5,
PNRC2P1, RP11-111F16.2, AL022067.1, RP11-321N4.5, RP11-490H24.5, AC019097.7, PSMD14, RPL22L1, DPRXP5, DNAJB12, TYW2, TXNL4A, USP16, SERPINB4, RUFY1, CTD-2132N18.3, PGAM1P7, HAO1, C8A, RP11-364P2.2, SERPINB7, RP11-108A14.2, PABPC1P2, USP50, RP11-601I15.1,
GLB1L, SPDYA, RGPD8, PSCA, CYP2F1, ARL5AP4, DPM1, CFAP206, SUMO2P1, RCN1P2, SNRPGP2, AP000275.65, RP11-548K23.11, CTD-2319I12.10, FAIM, TCEA1P4, TMF1, AC092646.2, DCAF13P3, PTGES3P3, RP5-1065J22.4, S100A13, TUBBP2, GTF2IRD1P1, MFSD1,
FTH1P2, NAMPTP1, HEPHL1, POLR3DP1, SUMO2P6, DNAAF11, RCN1P1, CH17-385C13.2, PPP1R42, TTC29, RP11-181C21.4, EFCAB14P1, PLOD2, RP11-618P17.4, TNFRSF10A, EPGN, LSM12P1, NMT1, NHEJ1, PTGR1, HTATIP2, HSPA14, BIVM-ERCC5, SLC25A32, RP13-225O21.5,
DCAF1, PLA2G4A, RAD9A, DROSHA, RP11-561B11.2, RP11-536L3.4, ZNF600, SPCS3, AC125232.1, RP11-474G23.1, SLC2A3P1, AC138645.2, AC098614.2, PKMP5, LETM1P2, RP11-452D12.1, ZFP91-CNTF, MTIF2, VDAC1P13, RPS10-NUDT3, TM2D1, PNLIPRP3, DDX23, UTP15, TMEM62,
YAP1P1, AKAP8, WDR74, IPO11, RP11-15J10.1, FMNL2, MED6, JAK1, ZSCAN29, RLIG1, TANGO6, TXNRD3, LDHAP7, PMS2, RP11-544O24.2, AC073621.2, SRSF5, PMS2P10, AC097721.1, ANKRD18CP, XXBAC-B476C20.11, LDHAP4, YWHABP2, HNRNPCP3, HNRNPCP8,
ATP5PBP6, SFPQP1, ARF4P3, NFU1, PHOSPHO2, PTMAP8, PA2G4P4, TUT7, RP11-603J24.7, ARMC10, NUDCD2, NDUFV2, HNRNPA1P10, DIRC1, MED23, RACK1, UFSP1, CDH12P4, VDAC1P1, PGAM1P12, MORC2, IFT57, RCN1, RGPD1, LRRC34,
EIF3A, ALG10, AKR1C7P, EIF4EP2, RAB5CP1, RP11-159D12.5, BANF1P3, AC009237.8, IRAK2, ARMC10P1, CENPCP1, BTBD8, VDAC1, ZNF560, RP5-998G20.1, AC009302.2, RP11-667F9.1, AC007041.2, STK16, CZIB, IFT38, VRK2, SRPK1, PMS2P1, RP1-232L22__B.1,
SULT1C3, PABPC1P1, PLTP, CDC16, SLC25A5P1, TRIM23, PRELID3BP1, COPZ1, TMEM132D, SUGT1P1, GLULP3, LINC01347, SLC25A24, SNRPGP10, WHR1, CWF19L1, RP11-72K17.2, HTR7P1, PTPN22, UGDH, PRMT1P1, AASDH, AE000658.25, FEM1B, MILR1,
LETM1, PSMD12, THOC5, CINP, FAM86DP, CFAP126, RP1-223D17.1, CCZ1B, ZNF143, BMAL1, SH2D4A, UBA5, OVCH1, PMS2P11, RP11-386B13.1, RP11-478B9.2, RP11-51L5.7, LAP3, GJA1P1, GORAB, ZNF337, PPFIA1, NPM1, RHBDD1, BPNT1,
RP11-214K3.25, IL36RN, TCEAL6, HTRA2, PMS2P9, LILRP1, ZNF18, RP4-777O23.3, ZNF823, NEMF, INTS4, ERGIC2, HTR7, TAS2R19, ZNF622, RP11-90H3.2, ZNF322P1, CDH12P1, CDH12P3, RP11-974F13, NOL10, TUBGCP5, RP11-339A11.1, FAM86C1P, KRT8P39,
KRT75, PARN, ELP3, C3orf38, CTD-3092A11.1, XPOTP1, SSR1P2, GMPR2, ECPAS, DHX40, PGAM1P6, RAET1E, CRNKL1, MAP1LC3BP1, DNAJC25, ATL2, AC007272.3, CATSPERE, RP11-371A22.1, FUT8, SCFD2, HERC3, GLULP4, ANAPC15, CH17-264B6.4
